# RNA endonuclease activity

Organism: Sus scrofa
Source: Gene Ontology annotations
Aspect: molecular function
Evidence codes: IBA biological aspect of ancestor; IEA electronic annotation

Catalysis of the cleavage of ester linkages within ribonucleic acid by creating internal breaks.

Genes annotated directly (3):
- ENDOU (endonuclease, poly(U) specific): enables, IEA; IBA
- NOB1 (NIN1 (RPN12) binding protein 1 homolog): enables, IEA; IBA
- ERN2 (endoplasmic reticulum to nucleus signaling 2): enables, IEA; IBA

Genes annotated directly: enables, IEA (10):
YBEY ANKZF1 RNASEK SMG6 DICER1 FASTKD5 MBLAC1 DROSHA CPSF3 ERN1

Genes annotated directly: enables, IBA (12):
LAS1L, ZC3H12D, NYNRIN, AGO2, ZC3H12B, KHNYN, RNASET2, ENDOG, SWT1, ZC3H12C, PIWIL3, EXOG

Genes annotated directly: enables, IBA; IEA (7):
- INTS11 (integrator complex subunit 11)
- LACTB2 (lactamase beta 2)
- PIWIL1 (piwi like RNA-mediated gene silencing 1)
- PIWIL2 (piwi like RNA-mediated gene silencing 2)
- SLFN14 (schlafen family member 14)
- SND1 (staphylococcal nuclease and tudor domain containing 1)
- TSNAX (translin associated factor X)

Further genes annotated to more specific terms (32):
A0A287A0G8, A0A5G2RLT5, DBR1, ELAC1, ELAC2, ENDOV, F8S321, FEN1, MRPL44, NUDT12, NUDT16, P15466, PLD6, POP1, POP4, POP5, POP7, PRORP, RNASE1, RNASE2, RNASEH1, RNASEH2A, RNase_MRP, RPP21, RPP25,
RPP30, RPP38, Sus scrofa (pig) Nuclear RNase P (ENSSSCG00000020439.2), Sus scrofa (pig) Nuclear RNase P (ENSSSCG00000021726.3), Sus scrofa (pig) Nuclear RNase P (multiple genes), TSEN2, TSEN34

Identifier: GO:0004521
Synonyms: endoribonuclease activity
Parent terms: is a endonuclease activity; is a RNA nuclease activity
Child terms with annotated genes: ribonuclease MRP activity (1); tRNA-intron lyase activity (2); ribonuclease A activity (3); RNA endonuclease activity producing 5'-phosphomonoesters, hydrolytic mechanism (30); ribonuclease T2 activity (1)
